# tranilast

Organism: Homo sapiens
Source: DSigDB
Evidence: PubChem bioassay activity

Targets (16):
- ARSA (arylsulfatase A): Potency 6.7456 uM
- PKM (pyruvate kinase M1/2): Potency 19.9526 uM
- MDM4 (MDM4 regulator of p53)
- ATAD5 (ATPase family AAA domain containing 5): Potency 1.6353 uM
- HPGD (15-hydroxyprostaglandin dehydrogenase): Potency 14.1254 uM
- KCNH2 (potassium voltage-gated channel subfamily H member 2)
- MDM2 (MDM2 proto-oncogene)
- AHR (aryl hydrocarbon receptor): Potency 3.3491 uM
- RAB9A (RAB9A, member RAS oncogene family): Potency 0.8913 uM
- NPC1 (NPC intracellular cholesterol transporter 1): Potency 1.4125 uM
- ESR1 (estrogen receptor 1): Potency 8.4127 uM; ER Potency (uM) 10.5909 uM
- SENP6 (SUMO specific peptidase 6)
- TP53 (tumor protein p53): Potency 12.5893 uM
- NR2F2 (nuclear receptor subfamily 2 group F member 2)
- SENP8 (SUMO peptidase family member, NEDD8 specific)
- HSP90AA1 (heat shock protein 90 alpha family class A member 1)
